Organism: Homo sapiens
Source: GenCC gene-disease validity submissions

Genes (1):
- ZBTB7A (zinc finger and BTB domain containing 7A): strong (autosomal dominant, Labcorp Genetics (formerly Invitae)) PMID:27252013 PMID:28135719; moderate (autosomal dominant, G2P) PMID:31645653 PMID:34515416; strong (autosomal dominant, PanelApp Australia) PMID:31645653 PMID:34515416; supportive (autosomal dominant, Orphanet) PMID:34515416

Disease: macrocephaly, neurodevelopmental delay, lymphoid hyperplasia, and persistent fetal hemoglobin
Identifier: MONDO:0859231
